GO term: phosphatidic acid biosynthetic process
Species: Drosophila melanogaster
Database: Gene Ontology annotations
Description: The chemical reactions and pathways resulting in the formation of phosphatidic acid, any derivative of glycerol phosphate in which both the remaining hydroxyl groups of the glycerol moiety are esterified with fatty acids.
Identifier: GO:0006654
Synonyms: phosphatidate biosynthesis; phosphatidic acid anabolism; phosphatidic acid biosynthesis; phosphatidic acid formation; phosphatidic acid synthesis
Parent terms: is a phosphatidic acid metabolic process; is a glycerophospholipid biosynthetic process
Aspect: biological process
Evidence codes: IBA biological aspect of ancestor; IEA electronic annotation; TAS traceable author statement

Genes annotated directly (2):
- Pld (Phospholipase D): involved in, IEA
- rdgA (retinal degeneration A): involved in, TAS PMID:11707492; IBA

Genes annotated directly: involved in, IBA (5):
CG34384, Agpat2, puml, Agpat1, Dgk
